Organism: Homo sapiens
Source: miEAA, NPInter mature

microRNAs (98):
hsa-miR-1256, hsa-miR-378c, hsa-miR-518f-3p, hsa-miR-488-3p, hsa-miR-513a-3p, hsa-miR-548l, hsa-miR-450b-3p, hsa-miR-550a-3p, hsa-miR-548s, hsa-miR-509-3-5p, hsa-miR-1260a, hsa-miR-188-3p, hsa-miR-1263, hsa-miR-141-3p, hsa-miR-323a-3p, hsa-miR-513b-5p, hsa-miR-299-3p, hsa-miR-421, hsa-miR-4328, hsa-miR-1909-3p, hsa-miR-3128, hsa-miR-885-3p, hsa-miR-224-3p, hsa-miR-200a-3p, hsa-miR-205-3p,
hsa-miR-3163, hsa-miR-1179, hsa-miR-9-3p, hsa-miR-30d-3p, hsa-miR-432-3p, hsa-miR-518b, hsa-miR-200b-3p, hsa-miR-412-3p, hsa-miR-29b-1-5p, hsa-miR-340-3p, hsa-miR-511-5p, hsa-miR-300, hsa-miR-3198, hsa-miR-4282, hsa-miR-409-3p, hsa-miR-2114-3p, hsa-miR-186-3p, hsa-miR-603, hsa-miR-362-3p, hsa-miR-30a-3p, hsa-miR-1260b, hsa-miR-637, hsa-miR-150-3p, hsa-miR-935, hsa-miR-381-3p,
hsa-miR-217-5p, hsa-miR-590-3p, hsa-miR-183-3p, hsa-miR-202-3p, hsa-miR-936, hsa-miR-526b-3p, hsa-miR-509-3p, hsa-miR-3133, hsa-miR-4309, hsa-miR-33a-3p, hsa-miR-548m, hsa-miR-1282, hsa-miR-30e-3p, hsa-miR-422a, hsa-miR-518d-3p, hsa-miR-1297, hsa-miR-378b, hsa-miR-132-3p, hsa-miR-33b-3p, hsa-miR-342-3p, hsa-miR-4275, hsa-miR-532-3p, hsa-miR-1207-3p, hsa-miR-3119, hsa-miR-548p,
hsa-miR-3126-3p, hsa-miR-499a-3p, hsa-miR-26b-3p, hsa-miR-378a-3p, hsa-miR-516b-3p, hsa-miR-545-3p, hsa-miR-527, hsa-miR-466, hsa-miR-4264, hsa-miR-26a-2-3p, hsa-miR-431-3p, hsa-miR-194-5p, hsa-miR-4307, hsa-miR-200c-3p, hsa-miR-888-3p, hsa-miR-212-3p, hsa-miR-802, hsa-miR-1229-3p, hsa-miR-644a, hsa-miR-582-3p, hsa-miR-21-3p, hsa-miR-518c-3p, hsa-miR-518a-3p

microRNA set: LGI1
